DEOXYCHOLIC ACID
Homo sapiens, DSigDB

Evidence: text mining of abstracts

Genes named with it (22):
- BFAR (bifunctional apoptosis regulator): PMID 20869337, 19931294, 24118394, 21957312, 20651339, 20236244
- CASP3 (caspase 3): PMID 22280507, 21887327, 21887327, 23627780, 21938477, 21975943
- CASP9 (caspase 9): PMID 22145579, 21362092, 21789651, 20585984, 22497644
- CDT1 (chromatin licensing and DNA replication factor 1): PMID 22050323, 22619530, 22619530, 20845453, 24147341, 24370495
- CYCS (cytochrome c, somatic): PMID 22561666, 21938477, 21975943, 23909664, 22497644
- CYP7A1 (cytochrome P450 family 7 subfamily A member 1): PMID 22403674, 24118394, 20671298, 21902813, 22268002, 24089008
- FGF19 (fibroblast growth factor 19): PMID 20725912, 20725912, 22268002, 22268002, 23518683, 23518683
- IL6 (interleukin 6): PMID 24096876, 21148399, 21925883, 21055228, 21055228, 22611322
- INS (insulin): PMID 22162661, 20358538, 22766717, 22369880, 21822379, 20417700
- IRF6 (interferon regulatory factor 6): PMID 20732719, 22522903, 22753374, 21485797, 23887184, 23203158
- MAPK3 (mitogen-activated protein kinase 3): PMID 20043263, 22074817, 22824956, 22824956, 22609541
- MMP2 (matrix metallopeptidase 2): PMID 22477074, 22477074, 22311297, 22311297, 23390366
- NFKB2 (nuclear factor kappa B subunit 2): PMID 22484638, 21890457, 24281334, 20139130, 20651339, 20436219
- OPTN (optineurin): PMID 19787284, 22484638, 24189982, 23425072, 24096876, 24081474
- PHETA1 (PH domain containing endocytic trafficking adaptor 1): PMID 20383604, 20464437, 23439063, 21216221, 24197522
- PRSS3 (serine protease 3): PMID 23242494, 20061016, 23003564, 23792921, 23017874, 21822379
- RNASEH2A (ribonuclease H2 subunit A): PMID 20847229, 22074817, 24421392, 20198339, 20198339
- ROS1 (ROS proto-oncogene 1, receptor tyrosine kinase): PMID 22561666, 20298179, 21789651, 21636532, 23909664
- TAOK1 (TAO kinase 1): PMID 22484638, 24096876, 21528054, 20436219, 21636532, 23566200
- TNF (tumor necrosis factor): PMID 23627780, 23497236, 23497236, 21485797, 22611322
- TRAPPC9 (trafficking protein particle complex subunit 9): PMID 21126091, 23944146, 24507354, 22423359, 21420447, 23779155
- UGT2B11 (UDP glucuronosyltransferase family 2 member B11): PMID 22019293, 24295906, 21111425, 21902813, 24089008, 23756265
